Organism: Homo sapiens
Source: miEAA, NPInter mature

microRNAs (6):
hsa-miR-141-3p, hsa-miR-200a-5p, hsa-miR-326, hsa-miR-330-3p, hsa-miR-429, hsa-miR-5195-3p

microRNA set: NONHSAG037784
